# RASAL2-AS1

Organism: Homo sapiens
Source: Enrichr library lncHUB lncRNA Co-Expression
Set type: genes whose expression correlates most with the named gene across public RNA-seq samples
Resource: https://amp.pharm.mssm.edu/lnchub/

Genes (100):
- GPR143 (G protein-coupled receptor 143)
- PPT2-EGFL8 (PPT2-EGFL8 readthrough (NMD candidate))
- PRAME (PRAME nuclear receptor transcriptional regulator)
- OPN1SW (opsin 1, short wave sensitive)
- MSANTD3 (Myb/SANT DNA binding domain containing 3)
- PMEL (premelanosome protein)
- ALX1 (ALX homeobox 1)
- TBC1D7 (TBC1 domain family member 7)
- GPR153 (G protein-coupled receptor 153)
- SRM (spermidine synthase)
- RGS20 (regulator of G protein signaling 20)
- SNX8 (sorting nexin 8)
- MLANA (melan-A)
- CABLES1 (Cdk5 and Abl enzyme substrate 1)
- SLC7A5 (solute carrier family 7 member 5)
- TEKTIP1 (tektin bundle interacting protein 1)
- SLC6A15 (solute carrier family 6 member 15)
- PRDM7 (PR/SET domain 7)
- SNCA (synuclein alpha)
- ACOT7 (acyl-CoA thioesterase 7)
- ANXA5 (annexin A5)
- POLR3G (RNA polymerase III subunit G)
- KIRREL1 (kirre like nephrin family adhesion molecule 1)
- TIMP2 (TIMP metallopeptidase inhibitor 2)
- SLC45A2 (solute carrier family 45 member 2)
- TFAP2A (transcription factor AP-2 alpha)
- AMMECR1L (AMMECR1 like)
- PSEN2 (presenilin 2)
- LZTS1 (leucine zipper tumor suppressor 1)
- TSPAN10 (tetraspanin 10)
- TP53TG3D (TP53 target 3D)
- ROPN1 (rhophilin associated tail protein 1)
- AP1S2 (adaptor related protein complex 1 subunit sigma 2)
- EN2 (engrailed homeobox 2)
- CLCN7 (Cl-/H+ antiporter 7)
- GYPC (glycophorin C (Gerbich blood group))
- PPT2 (palmitoyl-protein thioesterase 2)
- MOK (MOK protein kinase)
- TP53TG3 (TP53 target 3)
- CYTH3 (cytohesin 3)
- TP53TG3F (TP53 target 3 family member F)
- SOX10 (SRY-box transcription factor 10)
- MELTF (melanotransferrin)
- RAB38 (RAB38, member RAS oncogene family)
- TP53TG3B (TP53 target 3B)
- SDCBP (syndecan binding protein)
- ST3GAL4 (ST3 beta-galactoside alpha-2,3-sialyltransferase 4)
- ARHGEF11 (Rho guanine nucleotide exchange factor 11)
- EMP3 (epithelial membrane protein 3 (MAM blood group))
- TYR (tyrosinase)
- FARP2 (FERM, ARH/RhoGEF and pleckstrin domain protein 2)
- MAD1L1 (mitotic arrest deficient 1 like 1)
- TP53TG3C (TP53 target 3C)
- TLNRD1 (talin rod domain containing 1)
- CA14 (carbonic anhydrase 14)
- MCAM (melanoma cell adhesion molecule)
- TMEM201 (transmembrane protein 201)
- ABCD1 (ATP binding cassette subfamily D member 1)
- KLF14 (KLF transcription factor 14)
- SLC24A5 (solute carrier family 24 member 5)
- MC1R (melanocortin 1 receptor)
- RASAL2 (RAS protein activator like 2)
- CAPN3 (calpain 3)
- TRPM1 (transient receptor potential cation channel subfamily M member 1)
- SYDE1 (synapse defective Rho GTPase activating protein 1)
- SLC35B2 (solute carrier family 35 member B2)
- VAT1 (vesicle amine transport 1)
- MITF (melanocyte inducing transcription factor)
- EXTL1 (exostosin like glycosyltransferase 1)
- GLMP (glycosylated lysosomal membrane protein)
- PAX3 (paired box 3)
- FMN1 (formin 1)
- C10orf90 (chromosome 10 open reading frame 90)
- AGPAT1 (1-acylglycerol-3-phosphate O-acyltransferase 1)
- MFSD12 (major facilitator superfamily domain containing 12)
- TRPV2 (transient receptor potential cation channel subfamily V member 2)
- MAD2L1BP (MAD2L1 binding protein)
- TP53TG3E (TP53 target 3 family member E)
- PLXNA1 (plexin A1)
- BIN3 (bridging integrator 3)
- C11orf24 (chromosome 11 open reading frame 24)
- MAP3K11 (mitogen-activated protein kinase kinase kinase 11)
- CDK2 (cyclin dependent kinase 2)
- FAM167B (family with sequence similarity 167 member B)
- CHCHD6 (coiled-coil-helix-coiled-coil-helix domain containing 6)
- PARVB (parvin beta)
- C8orf58 (chromosome 8 open reading frame 58)
- GBA1 (glucosylceramidase beta 1)
- ROPN1B (rhophilin associated tail protein 1B)
- GPR137B (G protein-coupled receptor 137B)
- LMNA (lamin A/C)
- NSG1 (neuronal vesicle trafficking associated 1)
- GPR161 (G protein-coupled receptor 161)
- CALU (calumenin)
- ABL2 (ABL proto-oncogene 2, non-receptor tyrosine kinase)
- CEP295NL (CEP295 N-terminal like)
- PLOD3 (procollagen-lysine,2-oxoglutarate 5-dioxygenase 3)
- WIPI1 (WD repeat domain, phosphoinositide interacting 1)
- OSTM1 (osteoclastogenesis associated transmembrane protein 1)
- MMP17 (matrix metallopeptidase 17)
